Disease: hereditary spastic paraplegia 18B
Species: Caenorhabditis elegans
Database: Alliance of Genome Resources disease annotations
Description: A hereditary spastic paraplegia 18 that has material basis in homozygous mutation in the ERLIN2 gene on chromosome 8p11.
Identifier: DOID:0070641
Synonyms: autosomal recessive spastic paraplegia 18; autosomal recessive spastic paraplegia 18B; autosomal recessive spastic paraplegia type 18; IDMDC; intellectual disability, motor dysfunction, and joint contractures; spastic paraplegia 18B
Parent terms: is a autosomal recessive disease; is a hereditary spastic paraplegia 18
Evidence codes: IEA electronic annotation

Associated genes (1):
- erl-1 (Erlin): implicated via orthology, IEA based on ERLIN2 (Hsa)
